# LINC01905

Organism: Homo sapiens
Source: Enrichr library lncHUB lncRNA Co-Expression
Set type: genes whose expression correlates most with the named gene across public RNA-seq samples
Resource: https://amp.pharm.mssm.edu/lnchub/

Genes (100):
ALG1L1P, ANXA8, ATG4D, BACC1, BRMS1, C12orf56, C1QTNF12, CAPNS2, CBY2, CCDC137, CCDC142, CCDC167, CCDC73, CDC26, CKS1B, DGUOK, DNLZ, DTYMK, DYNLT2B, FANCE, FKBPL, FOXN1, GJB5, GNA15, GNB1L,
H2BW1, H2BW2, HRAS, ISY1, KLC3, KLK8, KREMEN2, KRI1, KRT5, LY6K, LYLDT1, MED27, MRPL11, MRPL28, MRPL47, MRPL52, MRPL53, NCBP2AS2, NDUFS6, NECTIN1, NR2C2AP, NT5C, NTF4, NTHL1, NUDT1,
NXT1, OVOL3, PARD6G, PARL, PEDS1, PKP1, POLR2H, PPIH, PSMB1, PSMB6, PSMC1, PSMG3, PTTG1, PTTG2, PUSL1, RAD9A, REEP4, RFC4, RFXANK, RNF181, RNF7, RPL35, RPL35A, RPL39L, RPLP1,
S100A2, S1PR5, SAC3D1, SARNP, SCNM1, SEM1, SFN, SLC52A1, SLCO6A1, SNRPD2, SPC24, SURF2, SVBP, TEDC1, TEN1, TP53AIP1, TP63, TP73, TPRKB, UBAC1, UBE2J2, WDR53, XCL1, XXYLT1, ZNF593
